GO term: site of double-strand break
Species: Nakaseomyces glabratus CBS 138
Database: Gene Ontology annotations
Description: A region of a chromosome at which a DNA double-strand break has occurred. DNA damage signaling and repair proteins accumulate at the lesion to respond to the damage and repair the DNA to form a continuous DNA helix.
Identifier: GO:0035861
Synonyms: site of DSB
Parent terms: is a site of DNA damage
Aspect: cellular component
Evidence codes: IEA electronic annotation

Genes annotated directly: located in, IEA (29):
CAGL0G06666g, YKU70, RAD50, CAGL0I02222g, CAGL0I05544g, CAGL0F02959g, CAGL0H01243g, CAGL0I04224g, CAGL0M10373g, CAGL0M00990g, CAGL0G08470g, CAGL0E00473g, CAGL0I09504g, CAGL0L04290g, CAGL0L03410g, CAGL0K11506g, CAGL0E05588g, CAGL0J03696g, CAGL0L00363g, CAGL0C02783g, CAGL0J07216g, CAGL0M11220g, CAGL0D01716g, CAGL0A03432g, CAGL0C04389g,
CAGL0J01980g, CAGL0M03993g, CAGL0L08844g, RFA1
